# DHX38 (DEAH-box helicase 38)

Organism: Homo sapiens
Source: RegNetwork

Targets (2):
CDC40, PPP4C
